vitelliform macular dystrophy
Homo sapiens, Rat Genome Database disease ontology annotations

A macular degeneration that it is characterized by the disruption of cells in a small area near the center of the retina, the macula and may cause progressive vision loss.

Identifier: DOID:0050661
Synonyms: juvenile-onset vitelliform macular dystrophy; vitelliform dystrophy; vitelliform macular dystrophies
Parent terms: is a macular degeneration; is a Hereditary Eye Diseases
Child terms with annotated genes: Vitelliform Macular Dystrophy 1 (1); Vitelliform Macular Dystrophy 2 (4); Vitelliform Macular Dystrophy 5 (2); Vitelliform Macular Dystrophy 3 (2); Vitelliform Macular Dystrophy 4 (1)
Evidence codes: EXP inferred from experiment; IAGP association of genotype and phenotype; ISS sequence or structural similarity

Genes annotated directly (5):
- BEST1 (bestrophin 1): EXP from CTD; IAGP from ClinVar PMID:10737974; IAGP from ClinVar PMID:10798642; 3 more
- HTRA1 (HtrA serine peptidase 1): susceptibility, IAGP PMID:22893068
- IMPG1 (interphotoreceptor matrix proteoglycan 1): EXP from CTD
- IMPG2 (interphotoreceptor matrix proteoglycan 2): EXP from CTD; ISS from MouseDO
- PRPH2 (peripherin 2): EXP from CTD; IAGP from ClinVar PMID:11139241; IAGP PMID:12566026; 3 more

Further genes annotated to more specific terms (1):
- CDHR1 (cadherin related family member 1)
